Organism: Homo sapiens
Source: Harmonizome dataset TISSUES Curated Tissue Protein Expression Evidence Scores
Set type: tissue
Association: protein-tissue associations by integrating evidence from manual literature curation
Measurement: association by literature curation

Genes (21):
- APOA2 (apolipoprotein A2)
- PRG2 (proteoglycan 2, pro eosinophil major basic protein)
- ITIH2 (inter-alpha-trypsin inhibitor heavy chain 2)
- PLAUR (plasminogen activator, urokinase receptor)
- C3 (complement C3)
- POLR1G (RNA polymerase I subunit G)
- ATRN (attractin)
- PRTN3 (proteinase 3)
- IGFBP6 (insulin like growth factor binding protein 6)
- PGLYRP2 (peptidoglycan recognition protein 2)
- GPLD1 (glycosylphosphatidylinositol specific phospholipase D1)
- ITIH1 (inter-alpha-trypsin inhibitor heavy chain 1)
- AGT (angiotensinogen)
- BDNF (brain derived neurotrophic factor)
- APOA1 (apolipoprotein A1)
- HP (haptoglobin)
- PAPPA (pappalysin 1)
- KNG1 (kininogen 1)
- CLU (clusterin)
- HGFAC (HGF activator)
- LGALS3BP (galectin 3 binding protein)

Gene set: serum
1: The watery portion of an animal fluid remaining after coagulation: a (1): blood serum (2): antiserum b: whey c: a normal or pathological serous fluid (as in a blister). 2: The watery part of a plant fluid. (BRENDA Tissue and Enzyme Source Ontology, BTO_0001239)
